Disease: X-linked intellectual disability, Nascimento type
Species: Homo sapiens
Database: Orphanet rare diseases and associated genes
Description: X-linked intellectual disability, Nascimento type is a rare X-linked intellectual disability syndrome characterized by intellectual disability (with severe speech impairment), a myxedematous appearance, dysmorphic facial features (including large head, synophrys, prominent supraorbital ridges, almond-shaped and deep-set eyes, large ears, wide mouth with everted lower lip and downturned lip corners), low posterior hairline, short, broad neck, marked general hirsutism and abnormal hair whorls, skin changes (e.g. dry skin or hypopigmented spots), widely spaced nipples, obesity, micropenis, onychodystrophy and seizures.
Identifier: ORPHA:163956
Parent terms: is a Multiple congenital anomalies/dysmorphic syndrome-intellectual disability; is a Genetic multiple congenital anomalies/dysmorphic syndrome-intellectual disability

Associated genes (1):
- UBE2A (ubiquitin conjugating enzyme E2 A): disease-causing germline mutation(s), PMID:16909393
